# pharyngeal epithelial cell(WBbt:0005459)

Organism: Caenorhabditis elegans
Source: WormEnrichr library Anatomic Associations WormBase 2018
Set type: genes associated with an anatomical structure

Genes (28):
aak-2, aakg-5, agr-1, asps-1, ceh-2, ceh-22, ceh-34, cyp-33E2, dgn-1, dlg-1, his-9, inx-10, inx-11, inx-20, inx-3, inx-6, inx-7, let-413, mlt-10, pax-1, peb-1, pha-2, pha-4, prdx-2, ref-1,
tat-3, vav-1, xrn-2
